Phenotype: decreased horizontal optokinetic reflex
Species: Mus musculus
Database: Mouse Genome Informatics, Mammalian Phenotype annotations of single-gene genotypes
Description: decrease in the nystagmus or deviation of the eyes in response to stimulation of the visual system by movement in the horizontal (left-right) plane
Identifier: MP:0014647
Synonyms: decreased HOKR
Parent terms: is a abnormal horizontal optokinetic reflex; is a decreased optokinetic reflex

Genes whose perturbation gives this phenotype (2):
- Cadps2 (Ca2+-dependent activator protein for secretion 2): Cadps2<tm1Tfr>/Cadps2<tm1Tfr> PMID:17344385
- Frmd7 (FERM domain containing 7): Frmd7<tm1b(KOMP)Wtsi>/Frmd7<tm1b(KOMP)Wtsi> PMID:33007925; Frmd7<tm1b(KOMP)Wtsi>/Y PMID:33007925
